Factor: CUX1 (cut like homeobox 1)
Organism: Homo sapiens
Source: GTRD 20.06
Method: at least one ChIP-seq meta-cluster of the factor in the promoter, -1000 to +100 bp from the transcription start site

Bound genes (1007):
ENSG00000226652 DNAJC1 MROH8 CCDC137 LOC124903422 FTSJ1 CLTC AC021733.2 TECPR1 FEZ2 C19orf38 DIXDC1 BATF POLR2G LINC01734 UCA1 COPB2 HACD2 ENSG00000271980 ZNF410 SLC24A1 TESK2 NDC1 EML6 SNRPE
PCBP1-AS1 LIMA1 RIF1 FAXDC2 YY1 ITFG2 LRBA MAN2A2 COG7 LEPROTL1 GBE1 EFL1 IMPDH1 ENSG00000233492 LENG1 ANKRD13A RNU4-2 PIGO-AS1 FOXN3-AS1 PTPRF CABIN1 AP3M2 MTMR11 PLSCR4 FDX2
ALOXE3 AC245014.1 CSNK1G1 DRG1 ZNF252P GLIPR1L2 BMF SYNE1 ALDH1A2 LARP7 RANGRF MRPS33 MCTS1 COG3 RN7SKP192 ENSG00000141858 TAB3 BABAM1 DDX49 PLAC8 FOXJ3 EPB41L4B VAMP1 ENSG00000257379 KYNU
LOC101928894 GHET1 OR10J2P GIRGL AP3S2 HSD17B2 SPINK5 SLC22A17 AHI1 PATZ1 TBL1X AKR1E2 KNL1 SPATA24 PLIN5 SENP2 FREM2 RPS6KB1 ENSG00000240790 MSI2 H2BC15 ATG12 UTS2B GUSBP1 AC051619.8
SNX12 AL033528.2 TMEM238L ICE2 VWA8 CACNA1A STX16-NPEPL1 GSTP1 COG8 SPTA1 PLEKHA8P1 ENSG00000249773 INSM2 ZDHHC1 MPV17L2 ZNHIT3 ROCK1P1 AC100830.2 EXOSC8 SNIP1 RNA5SP323 NR2F2 ABHD2 DCPH1 SNORD30
POLR3G ZFAND3-DT PSMA3-AS1 REG4 LRRC23 ENSG00000239523 PIH1D1 RNU6-1158P TGFBI RABGGTB CPED1 RIMKLB ENSG00000258010 MED16 LSM10 ENSG00000273541 MIR548AQ FAM217B CLN8 STYK1 ENO3 CIDEB AC005828.4 VPS4A TBP
LNCATV TMCO6 ATXN7L3B POLR2D TBX3 RPP21 TMEM125 SLC11A2 ISY1-RAB43 C8orf44 DOLPP1 MON1B LEKR1 APOOL VAC14 HNRNPA1P42 LINC00466 CAB39L CARF LOC124900883 MBP PNPLA7 CASC11 ATG101 PSME2P3
AC108463.3 RSRP1 ANO6 MEF2C-AS1 TMF1 BAIAP2L1 ZNF623 GUSBP2 PM20D2 DET1 LPXN SMAD1 CCNQ TRIM54 GXYLT1 ENSG00000261304 MIR1265 AC005609.5 CEP112 TCF4 PDCD6 AC011445.2 PLEKHH1 MRPS27 C2CD3
PPP2CA ENSG00000230438 PGP SAMD9L LOC646012 THBS4-AS1 ENSG00000237848 ERCC2 NSA2 ACBD5 NAGLU KIF20A RECQL AL359881.2 TSLIG1 ZNF585B RNU4-1 LINC02950 AHCYL2 SNORD28 TPM4 GNG4 TLE6 GMDS ENSG00000241146
OIP5 HARBI1 ACSS3 AL049594.1 MACC1 MED7 HSDL1 PKM PRKCI UQCC1 BBOX1-AS1 CDK2AP1 PPP1R13L RNU6-9 BLOC1S2 GSTA4 ENSG00000169084 ENSG00000283623 CNOT1 NAIF1 TMEM161A FARP2 DEDD ANKHD1-EIF4EBP3 LYZ
KIAA0319 AP1M1 CCT5 ENSG00000228323 AL121761.1 LOC107984948 VPS52 SLC4A1AP ENSG00000280365 ESR1 TOGARAM2 SNRNP70 PHACTR3 ENSG00000236420 IBTK PKD1L2 TUBB4B ZNF213 RARG AC046130.1 RBM27-POU4F3 UBQLN1 ENSG00000262001 AC103724.3 CSNK1A1
ELP3 ENSG00000263748 ATPAF1 CYP2B7P RMND1 SLC33A1 ATPSCKMT CNPY1 AC073288.1 ETFDH AC008443.4 LURAP1L-AS1 SLC2A4RG LOC105372705 ZNF398 KALRN TPD52 NUP107 ZFAND3 PSMB3 BLOC1S6 COPE ACYP2 ULBP1 EYA3
COX17 EXOSC5 C4orf46 DCC AC079305.3 JPT1 FBXO24 OIP5-AS1 AC022201.2 HM13 STUM RPL35A MAN2A1 MIR6070 BAZ2A GPBP1L1 AC090826.2 EXPH5 AC079385.3 HOXA-AS3 CAPS2 MYADM CRADD NCOA7 PLA2G12A
CLIP4 OAT TMTC3 RAB34 BAHCC1 FBXO34-AS1 HMGB1 SMIM10L2B PARP2 GOLT1B TMED1 AC090527.3 VPS36 ATF1 ZSCAN31 CEP350 UTP11 LINC01132 PLBD1 EFTUD2 VCP SNAI3-AS1 ZNF423 ASH2L POLR1G
CLCN3 SSR1 LAPTM4B MIR5188 GALNT2 ENSG00000257065 MFAP3 PRDM2 BICDL1 SEMA4B RPL36 ENSG00000255427 BRD10 MYC ALDH3A2 PTCH1 RPL27A WDR83OS TEDC1 ENSG00000271253 TTI2 IL1R1 AL023693.1 LOC124900179 PARD6B
HNF4A AC006974.1 SPICE1 ENSG00000227671 ZNF689 FBRS DCTN1 COPS4 YAE1 MALAT1 ZNF234 AGR2 TUBD1 PCLAF AC027335.1 COQ8B FAM114A2 ATF7IP ENSG00000266929 AP5M1 PJA2 AC073325.1 RN7SL445P BMAL1 RNU5D-1
ATG5 STRIP1 STT3A-AS1 RBBP5 SAMD4B C2CD5 ARID4A ENSG00000244573 ENSG00000245750 FAM227B R3HDML-AS1 ZFHX2 TMEM62 CA1 PRKACA GARRE1 MKRN2OS GDE1 LINC01354 NFKBIL1 CRLF2 RNU7-195P AC008507.2 PPP1R3D ENSG00000271849
ZIM2-AS1 CCDC124 ENSG00000260213 LRCH4 MTO1 MMP11 RNU6-821P TMEM161B IFI16 ENSG00000259280 SAFB SPATS2L KIAA0513 THBS1 SAPCD2P2 ABCG2 LRIG2 PLAAT3 MYCL R3HDM2 BUB1B CUTC GSE1 POU2AF1 ENSG00000272617
DNAH7 ERLEC1 FAM13A P2RY6 SNRPD2 IFRD1 RPS8 BRD8 CRYGS ENSG00000270024 LINC01972 TENT2 SNORD13 ZNF213-AS1 SREK1 RPS17P6 BCKDHA TANGO6 SLC35E3 BTNL8 DTNA SSR4P1 FAM47E NUP155 ANXA7
ITPKC MYT1 CNOT6L HABP2 Y_RNA ARPC5 ANKRD34A MAX ENSG00000139323 LOC401703 SAR1B VWA5A RPN2 ENSG00000260239 LOC124903667 ENSG00000280050 NSL1 HSPD1 GCN1 ENSG00000227482 OXSM FNBP4 TRAV33 CFAP96 ANKRD55-AS1
LINC02015 DACT3 CCN2 TTLL6 HDAC8 ENSG00000225046 ATMIN CCDC186 CEP152 FMC1-LUC7L2 ARHGEF37 PRR13 RN7SK RN7SL346P VPS29 RBBP4 WDR45B RBBP8 KPNA6 ARMH4 KDM5A PSD4 SLC15A2 SOX2-OT MAP4
AC125613.1 TSPAN31 LSM14A ASB8 C12orf76 LTB4R2 ENSG00000159216 SPRYD4 KIAA1217 ENSG00000271495 GATA3-AS1 RNU5B-1 SMIM13 LATS1 ENSG00000258754 ENSG00000226819 RPS6KA5 STAP2 ENSG00000275198 FNIP2 AC008438.2 ATG13 PSME3 TMEM243 RNU6-433P
RPS29 SHLD1 AIP PPRC1 LINC01732 WSB1 ENSG00000280426 SFT2D2 CLSTN3 NT5C3A TNPO1 PREP SNORD113-9 SLC22A5 MARCHF10 ADGRF4 PSKH2 ENSG00000254363 MIR3646 LINC02243 ENSG00000260170 EIF2AK2 STPG2 CD36 DMAP1
PLEC ENSG00000254027 ERGIC1 TMEM161B-DT C1QA VEPH1 SPAG9 CHCHD5 HAVCR2 CUX1 ENSG00000258982 TRIP4 PRR5 CREB3L1 UBE2D2 AC013565.3 KBTBD2 PCTP ODAD3 PLEKHM1 AC020743.3 KDM8 AGPAT1 AC124067.4 CDC73
MAFA EIF2B1 EN1 DTX4 SPRED2 CREB1 ZNF609 PROSER1 FMO1 SCAMP5 ENSG00000272772 HNRNPA3 SEPHS2 GFM2 ARID5B MIOS PLEKHB1 NOSIP FBXO46 NHSL1 SETDB2 BOD1L1 GPX2 ALDH3B2 EOGT
RAD51B LOC124900192 FBXL18 ID2 TTC39C AL590385.1 AL353622.2 PCDHB3 CHD9NB SYS1 AC008764.5 P4HB TMPRSS11F GCDH SACM1L COX16 ARFGEF2 GTF2H3 AL451085.1 CCNP KLHDC9 C11orf21 QPCTL SNX1 PCM1
ZNF282 EIF4G3 IFT46 WDPCP ERAP1 AARS2 BRINP3-DT COMMD2 RPS11 BLTP1 IKZF2 GTF2B HSPH1 PMVK BTN3A2 SYTL3 PPP6R1 CMTM3 DHRS4-AS1 IGLV3-32 ACTL6A AC007786.2 KLHL38 ENSG00000263370 ADGRB3
EXTL3 PRKAR1A UBC VMP1 LRRC37A3 ARRDC3 RBMXL1 EPHA7 PATJ CEBPG RPS18 RGS6 RNU1-132P CLNK TAF4 DRC9 JTB-DT CLPX RSL24D1 UBE2O FSTL4 MLPH PANK2 SEMA4G ZFAND6
SLC25A25 SLC38A2 EDEM2 ILF2 SFR1 ENSG00000169093 ENSG00000254190 ZNF713 PRORSD1P DAGLB MIR200CHG ABCD4 NOL6 ARHGAP32 RIN3 LPAR2 RN7SL39P RAD9B ENSG00000280151 KCNS2 TATDN3 RBM27 LMO4 MIR7849 ABCB8
UMODL1 ENSG00000224579 COX15 LOC105379327 KRT8 NR2F1-AS1 MRPS23 ENSG00000226580 CCT8 MIR4659B ENSG00000261349 SPAST ENSG00000230910 ENSG00000227790 ATP5MC1 ENSG00000269307 HAUS5 ACBD4 AL080317.1 PSMG3 ZNF74 ENSG00000225350 KLHL21 RPL7P30 HOXB7
SNRNP35 KAT5 DNAJC16 ENSG00000167807 SRI INO80 EHD4 GPCPD1 AMMECR1 FCHSD1 EGR2 ANKHD1 LARS1 DYNC2H1 BCAS4 MPND ARAP1 ENSG00000278901 AC010327.5 TACR1-AS1 COL17A1 MEF2C ZNF263 BRI3BP INO80B
ZFHX3 MIR3926-1 GATA3 PIK3CA ABHD16A EIF4E KCTD3 PCBP2 OR1AA1P UTP3 AC012313.7 TMC1 OTX1 ZGRF1 LSM14B DTWD1 ENSG00000258325 TOMM22P6 CLIP1 DUSP6 ASNSD1 CCDC88C PIP5K1C INTS14 SLC9A6
RPL23A LOC100130801 NADK2 AP1M2 ISY1 CRPPA-AS1 KRT18P46 ENSG00000232212 AC008494.3 ATP6V1G2 EVI5L ENSG00000227706 KIF2A LINC02984 TBC1D30 NIPSNAP1 BRINP3 CAPN8 SAE1 FXYD6-AS1 SNORD118 DARS1-AS1 PEX7 UBR3 STT3A
ENSG00000228236 ENSG00000239280 ELK2AP AC005632.5 MIR644A CEP78 ADARB1 SUPT7L TATDN1P1 NIP7 MEIS1 FBXO34 ENSG00000224505 UBALD2 SLC1A3 VDAC2 LOC124900306 JTB HCG20 CCT7P2 CISTR INTS13 SNORD55 SCAMP1 INO80B-WBP1
KRTAP3-1 ATG4B RPL19P14 DACT3-AS1 AP001267.4 COX7C BNIP2 TMEM214 ENSG00000254140 TXN2 RPL21P131 CFLAR-AS1 AC078802.1 LOC105369167 RPL21P12 CSTF1 SMARCD2 AKAP1 TYW2 STX16 ENSG00000221514 SLTM NHEJ1 ENSG00000259899 ABCC5-AS1
INTS8 ENSG00000124224 NUSAP1 NME2P2 SART3 LINC02343 PIK3C2B RPL41 ATP10B ENSG00000254119 MYO3A MLLT3 FAM3B DOP1A ANKHD1-DT CXXC1 ITFG2-AS1 TBX6 ENSG00000197099 AL158847.1 PPP2R5B ANAPC10 CDV3 CLK3 STARD10
ARHGEF28 CARD8-AS1 AC025442.1 FMC1 SAFB2 COL4A2 OGDH ZNF473-AS1 SCN2A SLAIN2 OPLAH ABCG1 RNY3 PPP6R3 MIR4766 MGST3 TSHB FABP5 UFSP2 PIERCE2 KATNB1 ENSG00000229473 SEC24C RNF44 SNHG1
VN1R28P PSMB1 TMOD3 PRKCSH KCNJ15 GCNT3 TIPARP SNX8 LARP1B NFE2 AL163953.1 ENSG00000235945 ENSG00000267360 MCRIP1 AC087620.1 LOC124900473 MARF1 PLEKHA5 PSMD9 DLX2 CHD6 CEACAM19 WDR83 LINC01823 UBE3C
HEXIM2 POC1B-GALNT4 MCC ID2-AS1 RPL3P4 FAM111A CDH11 ENSG00000226912 ATF7IP2 PLA2G4E-AS1 PIGO CLK4 PISD DNAJB2 ENSG00000249514 RNY1 ZNF446 FTCDNL1 AURKA ENSG00000280073 TCF7L2 GREB1 CPNE2 YAP1 CEP290
SGPP1 ENSG00000115239 CIAO2A MIR5091 SLC35E1 TMEM177 EFCAB14-AS1 SUMO2 ARL14EPP1 KYAT3 MTFR1 CCDC159 APOC1 NINJ2 PMEL LPP ENSG00000269590 IKBKB-DT AC012358.3 VCPIP1 TLE4 GRPEL2 AL139120.1 AC068790.3 ASAH2B
ADGRF1 USPL1 RAB5B ENSG00000282946 ZIC3 HAUS5-DT ATP6V1G2-DDX39B
